GO term: osmolarity-sensing monoatomic cation channel activity
Species: Homo sapiens
Database: Gene Ontology annotations
Description: Enables the transmembrane transfer of a monoatomic cation by a channel that opens when a change in the osmolarity occurs in the extracellular space of the cell in which the cation channel resides.
Identifier: GO:1990760
Parent terms: is a osmosensor activity; is a monoatomic cation channel activity; is a gated channel activity
Aspect: molecular function
Evidence codes: IEA electronic annotation; ISS sequence or structural similarity

Genes annotated directly (2):
- PKD2L1 (polycystin 2 like 1, transient receptor potential cation channel): enables, IEA
- TRPA1 (transient receptor potential cation channel subfamily A member 1): enables, IEA

Genes annotated directly: enables, ISS; IEA (4):
- SCN7A (sodium voltage-gated channel alpha subunit 7)
- TMEM63A (transmembrane protein 63A)
- TMEM63B (transmembrane protein 63B)
- TMEM63C (transmembrane protein 63C)
